GO term: inositol phosphate catabolic process
Species: Candida parapsilosis CDC317
Database: Gene Ontology annotations
Description: The chemical reactions and pathways resulting in the breakdown of an inositol phosphate, 1,2,3,4,5,6-cyclohexanehexol, with one or more phosphate groups attached.
Identifier: GO:0071545
Synonyms: inositol phosphate breakdown; inositol phosphate catabolism; inositol phosphate degradation
Parent terms: is a inositol phosphate metabolic process; is a polyol catabolic process; is a organophosphate catabolic process
Aspect: biological process
Evidence codes: IEA electronic annotation

Genes annotated directly (1):
- CPAR2_100420 (polyphosphatase): acts upstream of or within, IEA
